Organism: Homo sapiens
Source: Alliance of Genome Resources disease annotations
Evidence codes: IAGP association of genotype and phenotype

Associated genes (1):
- SPEG (striated muscle enriched protein kinase): implicated, IAGP

Disease: centronuclear myopathy 5
An autosomal recessive centronuclear myopathy characterized by severe neonatal hypotonia, respiratory insufficiency, and difficulty feeding that has material basis in homozygous or compound heterozygous mutation in SPEG on 2q35.
Identifier: DOID:0111222
Synonyms: CNM5; SPEG-RELATED CONDITION; SPEG-RELATED CONGENITAL MYOPATHY; SPEG-RELATED DISORDERS
Parent terms: is a autosomal recessive centronuclear myopathy
